Organism: Mus musculus
Source: miEAA, GO Annotations indirect mature

microRNAs (52):
- mmu-miR-344e-3p
- mmu-miR-301a-3p
- mmu-miR-20a-5p
- mmu-miR-19a-3p
- mmu-miR-466q
- mmu-miR-144-3p
- mmu-miR-21a-5p
- mmu-miR-568
- mmu-miR-200a-3p
- mmu-miR-335-3p
- mmu-miR-687
- mmu-miR-217-5p
- mmu-miR-499-5p
- mmu-miR-301b-3p
- mmu-miR-494-3p
- mmu-miR-297a-5p
- mmu-miR-344d-3p
- mmu-miR-18a-5p
- mmu-miR-365-3p
- mmu-miR-214-3p
- mmu-miR-466f-5p
- mmu-miR-148a-3p
- mmu-miR-466j
- mmu-miR-149-5p
- mmu-miR-324-3p
- mmu-miR-141-3p
- mmu-miR-669m-5p
- mmu-miR-19b-3p
- mmu-miR-369-3p
- mmu-miR-340-5p
- mmu-miR-486a-5p
- mmu-miR-374b-5p
- mmu-miR-5101
- mmu-miR-26a-5p
- mmu-miR-152-3p
- mmu-miR-190a-5p
- mmu-let-7b-5p
- mmu-miR-3473a
- mmu-miR-15a-5p
- mmu-miR-466m-5p
- mmu-miR-30e-5p
- mmu-miR-696
- mmu-miR-410-3p
- mmu-miR-205-5p
- mmu-miR-466h-5p
- mmu-miR-758-3p
- mmu-miR-17-5p
- mmu-miR-216a-5p
- mmu-miR-26b-5p
- mmu-miR-23a-5p
- mmu-miR-9-5p
- mmu-miR-129-5p

microRNA set: phosphatidylinositol-3-phosphate phosphatase activity (GO:0004438)
